Organism: Gallus gallus
Source: Gene Ontology annotations
Aspect: biological process
Evidence codes: IBA biological aspect of ancestor; IEA electronic annotation

Genes annotated directly (1):
- CHST4 (carbohydrate sulfotransferase 4): involved in, IEA; IBA

GO term: lysyl-tRNA aminoacylation
The process of coupling lysine to lysyl-tRNA, catalyzed by lysyl-tRNA synthetase. The lysyl-tRNA synthetase is a class-II synthetase. The activated amino acid is transferred to the 3'-OH group of a lysine-accetping tRNA.
Identifier: GO:0006430
Parent terms: is a tRNA aminoacylation for protein translation
